MEF2D (myocyte enhancer factor 2D)
Homo sapiens, TransmiR v3, literature

Repressed microRNAs (1):
- hsa-mir-1244: PMID 26355845
